# exonuclease activity

Organism: Xenopus laevis
Source: Gene Ontology annotations
Aspect: molecular function
Evidence codes: IEA electronic annotation

Catalysis of the hydrolysis of ester linkages within nucleic acids by removing nucleotide residues from the 3' or 5' end.

Genes annotated directly: enables, IEA (11):
aen.L, xrn2.S, rexo4.S, rexo4.L, rexo5.S, rexo1.S, isg20l2.S, xrn2.L, xrn1.S, rexo1.L, xrn1.L

Further genes annotated to more specific terms (51):
- cnot6l.L (CCR4-NOT transcription complex subunit 6-like L homeolog)
- cnot7.S (CCR4-NOT transcription complex subunit 7 S homeolog)
- exd1.L (exonuclease 3'-5' domain containing 1 L homeolog)
- exd2.S (exonuclease 3'-5' domain containing 2 S homeolog)
- noct.S (nocturnin S homeolog)
- parn.L (poly(A)-specific ribonuclease L homeolog)
- exo1.S (exonuclease 1 S homeolog)
- apex1.L (APEX nuclease (multifunctional DNA repair enzyme) 1 L homeolog)
- wrn.L (Werner syndrome, RecQ helicase-like L homeolog)
- dis3l2.L (DIS3 like 3'-5' exoribonuclease 2 L homeolog)
- dis3l2.S (DIS3 like 3'-5' exoribonuclease 2 S homeolog)
- tatdn3.L (TatD DNase domain containing 3 L homeolog)
- mgme1.S (mitochondrial genome maintenance exonuclease 1 S homeolog)
- pld3.L (phospholipase D family member 3 L homeolog)
- usb1.L (U6 snRNA biogenesis phosphodiesterase 1 L homeolog)
- aplf.L (aprataxin and PNKP like factor L homeolog)
- mre11.L (MRE11 homolog, double strand break repair nuclease L homeolog)
- eri2.L (ERI1 exoribonuclease family member 2 L homeolog)
- rexo2.L (RNA exonuclease 2 L homeolog)
- parn.S (poly(A)-specific ribonuclease S homeolog)
- cnot8.S (CCR4-NOT transcription complex subunit 8 S homeolog)
- cnot6l.S (CCR4-NOT transcription complex subunit 6-like S homeolog)
- exd3.L (exonuclease 3'-5' domain containing 3 L homeolog)
- fan1.L (FANCD2/FANCI-associated nuclease 1 L homeolog)
- rad9b.L (RAD9 checkpoint clamp component B L homeolog)
- eri3.S (ERI1 exoribonuclease family member 3 S homeolog)
- dis3l.L (DIS3 like exosome 3'-5' exoribonuclease L homeolog)
- tatdn1.L (TatD DNase domain containing 1 L homeolog)
- trir.S (telomerase RNA component interacting RNase S homeolog)
- dclre1b.L (DNA cross-link repair 1B L homeolog)
- exosc10.L (exosome component 10 L homeolog)
- nme7.L (NME/NM23 family member 7 L homeolog)
- cnot8.L (CCR4-NOT transcription complex subunit 8 L homeolog)
- rad9a.L (RAD9 checkpoint clamp component A L homeolog)
- apex1.S (APEX nuclease (multifunctional DNA repair enzyme) 1 S homeolog)
- dis3.L (DIS3 homolog, exosome endoribonuclease and 3'-5' exoribonuclease L homeolog)
- eri1.L (exoribonuclease 1 L homeolog)
- apex2.L (apurinic/apyrimidinic endodeoxyribonuclease 2 L homeolog)
- fen1.L (flap structure-specific endonuclease 1 L homeolog)
- fen1.S (flap structure-specific endonuclease 1 S homeolog)
- dxo.L (decapping exoribonuclease L homeolog)
- nme7.S (NME/NM23 family member 7 S homeolog)
- eri3.L (ERI1 exoribonuclease family member 3 L homeolog)
- noct.L (nocturnin L homeolog)
- mgme1.L (mitochondrial genome maintenance exonuclease 1 L homeolog)
- enpp3.L (ectonucleotide pyrophosphatase/phosphodiesterase 3 L homeolog)
- exd2.L (exonuclease 3'-5' domain containing 2 L homeolog)
- pde12.S (phosphodiesterase 12 S homeolog)
- trir.L (telomerase RNA component interacting RNase L homeolog)
- atrip.S (ATR interacting protein S homeolog)
- trex2.S (three prime repair exonuclease 2 S homeolog)

Identifier: GO:0004527
Parent terms: is a nuclease activity; is a hydrolase activity, acting on ester bonds
Child terms with annotated genes: phosphodiesterase I activity (2); DNA exonuclease activity (16); RNA exonuclease activity (28); 3'-5' exonuclease activity (44); 5'-3' exonuclease activity (12)
